Gene list: Biliary tract cancer
Species: Homo sapiens
Database: Enrichr library Rare Diseases AutoRIF ARCHS4 Predictions
Set type: genes associated with a disease
Resource: https://amp.pharm.mssm.edu/geneshot/

Genes (200):
ABCC1, ABCD1, ABL1, ACIN1, ACTN4, AKT1, AKT1S1, ANAPC2, ANKRD52, AP1B1, AP3D1, APH1A, ARFGEF2, ARHGEF11, ARHGEF16, ARHGEF5, ATP13A3, ATP1A1, ATXN2L, B4GALT5, BAG6, BCL3, BLTP2, BSG, CALR,
CANT1, CAPN1, CAPNS1, CARM1, CCAR2, CCDC71, CDC42BPB, CERS2, CHMP4B, CLPTM1, CLUH, CMTR1, CNOT1, COPG1, CORO1B, CTNNA1, CTNND1, CTSD, CTSZ, CYFIP1, DHX38, DNM2, DOT1L, EIF3B, EIF4G1,
EIF4H, EPOP, ERF, ETF1, F11R, FAM120A, FLII, FURIN, GAA, GAK, GANAB, GATAD2A, GCN1, GLUD1, GNB2, GPR107, GRINA, GRN, GSR, GTF3C1, HDGF, HDLBP, HEXB, HIRA, HNRNPL,
HNRNPUL1, ICAM1, IER3, IL13RA1, INCENP, INF2, INPPL1, INTS1, ISY1-RAB43, ITPR3, KDM5C, KHNYN, KHSRP, KIAA2013, KLF16, LAMP1, LASP1, LMNB1, LMNB2, LRP5, LRRC59, LSR, MAPKAPK2, MGAT1, MGAT4B,
MINK1, MLEC, MOGS, MYO1D, MYO1E, NACC1, NAGLU, NECTIN2, NELFB, NFE2L1, NFKB2, NIBAN2, NOMO1, NOP9, NUCB1, OGFR, OSBP, P4HB, PACSIN2, PCK2, PCNX3, PDIA3, PDIA4, PES1, PHRF1,
PI4K2B, PIM3, PKM, PLCB3, PLXNB2, POR, PPIF, PPP6R1, PRKCSH, PRPF19, PRPF8, PRRC2A, PSMD3, PTBP1, PTPN1, RAB35, RAB5C, RAD23B, RCC2, REXO1, RPN1, RRBP1, SBNO2, SCAF1, SDC4,
SDF4, SEC16A, SEC61A1, SELENOP, SEPTIN9, SLC39A14, SLC39A7, SLC4A2, SMARCD2, SMG5, SND1, SNX33, SNX9, SPHK1, SPSB1, SQOR, SRC, ST14, STEAP3, STK24, STRN4, SUPT6H, SURF4, SZRD1, TAOK2,
TGOLN2, TICAM1, TJP2, TM9SF3, TM9SF4, TMBIM1, TMED9, TMEM214, TMEM63B, TNIP1, TPD52L2, TRAF7, TRIM25, TRIM28, TRIP10, U2AF2, UBE2Z, UPF1, VAC14, VAV2, VCP, WDR1, XAB2, ZC3H12A, ZDHHC5
